Relations of Homo sapiens ICAM2 in MSigDB transcription factor motif sets, through Pathway Commons

ICAM2 has its expression controlled by GATA1; LMO2; NFE2; SPI1.